Organism: Homo sapiens
Source: DisGeNET, all sources
Class: Finding

Score 0.1 to 0.3 (14):
- ATP7A (ATPase copper transporting alpha)
- FOXE3 (forkhead box E3)
- NF2 (NF2, moesin-ezrin-radixin like (MERLIN) tumor suppressor)
- PDGFB (platelet derived growth factor subunit B)
- PTCH1 (patched 1)
- REV3L (REV3 like, DNA directed polymerase zeta catalytic subunit)
- SMARCB1 (SWI/SNF related BAF chromatin remodeling complex subunit B1)
- SOX9 (SRY-box transcription factor 9)
- PTCH2 (patched 2)
- PLXND1 (plexin D1)
- SUFU (SUFU negative regulator of hedgehog signaling)
- CHD7 (chromodomain helicase DNA binding protein 7)
- HYLS1 (HYLS1 centriolar and ciliogenesis associated)
- KIF7 (kinesin family member 7)

Disease: Abnormality of the sense of smell
UMLS: C4021655
